Disease: Perrault Syndrome 1
Species: Homo sapiens
Database: Rat Genome Database disease ontology annotations
Identifier: DOID:9003326
Synonyms: deficiency of 17-beta-hydroxysteroid dehydrogenase 4; gonadal dysgenesis XX type deafness; gonadal dysgenesis, XX type, with deafness; ovarian dysgenesis with sensorineural deafness; PRLTS1
Parent terms: is a Perrault syndrome; is a sensorineural hearing loss; is a 46 XX gonadal dysgenesis
Evidence codes: EXP inferred from experiment; IAGP association of genotype and phenotype

Genes annotated directly (7):
- CLPP (caseinolytic mitochondrial matrix peptidase proteolytic subunit): IAGP from ClinVar PMID:30311386
- DAP3 (death associated protein 3): IAGP from ClinVar
- FBN1 (fibrillin 1): IAGP from ClinVar PMID:25741868
- FSHR (follicle stimulating hormone receptor): IAGP from ClinVar PMID:28492532
- GPN2 (GPN-loop GTPase 2): IAGP from ClinVar
- HSD17B4 (hydroxysteroid 17-beta dehydrogenase 4): EXP from CTD PMID:25526675; IAGP from ClinVar; IAGP from OMIM; 8 more
- MRPL49 (mitochondrial ribosomal protein L49): IAGP from ClinVar PMID:25741868
